GO term: regulation of blood vessel endothelial cell migration
Species: Gallus gallus
Database: Gene Ontology annotations
Description: Any process that modulates the frequency, rate or extent of the migration of the endothelial cells of blood vessels.
Identifier: GO:0043535
Parent terms: is a regulation of endothelial cell migration
Regulates: regulates blood vessel endothelial cell migration
Child terms with annotated genes: positive regulation of blood vessel endothelial cell migration (31); negative regulation of blood vessel endothelial cell migration (18); regulation of cell migration involved in sprouting angiogenesis (28)
Aspect: biological process
Evidence codes: IBA biological aspect of ancestor; IEA electronic annotation

Genes annotated directly (4):
- EPHA2 (EPH receptor A2): involved in, IEA
- NF1 (neurofibromin 1): involved in, IEA
- PRCP (prolylcarboxypeptidase): involved in, IBA
- SH3BP1 (SH3 domain binding protein 1): involved in, IEA

Further genes annotated to more specific terms (47):
- FGFBP1 (fibroblast growth factor binding protein 1)
- ANGPT2 (angiopoietin 2)
- PRKD1 (protein kinase D1)
- NOS3 (nitric oxide synthase 3)
- MEF2C (myocyte enhancer factor 2C)
- TBXA2R (thromboxane A2 receptor)
- PIK3C2A (phosphatidylinositol-4-phosphate 3-kinase catalytic subunit type 2 alpha)
- ANGPT4 (angiopoietin 4)
- NOTCH1 (notch 1)
- HDAC9 (histone deacetylase 9)
- MMRN2 (multimerin 2)
- FGFR1 (fibroblast growth factor receptor 1)
- PLK2 (polo like kinase 2)
- AKT3 (AKT serine/threonine kinase 3)
- PLCG1 (phospholipase C gamma 1)
- HSPB1 (heat shock protein family B (small) member 1)
- ABL1 (ABL proto-oncogene 1, non-receptor tyrosine kinase)
- SRPX2 (sushi repeat containing protein, X2)
- SIRT1 (sirtuin 1)
- P2RX4 (purinergic receptor P2X 4)
- ATP2B4 (ATPase plasma membrane Ca2+ transporting 4)
- A0A8V0YHD2
- ATP5B (ATP synthase, H+ transporting, mitochondrial F1 complex, beta polypeptide)
- RHOJ (ras homolog family member J)
- ADAM17 (ADAM metallopeptidase domain 17)
- VASH1 (vasohibin 1)
- ANXA1 (annexin A1)
- PDCD10 (programmed cell death 10)
- HMOX1 (heme oxygenase 1)
- THBS1 (thrombospondin 1)
- JCAD (junctional cadherin 5 associated)
- PRKCA (protein kinase C alpha)
- CARD10 (caspase recruitment domain family member 10)
- JUP (junction plakoglobin)
- RGCC (regulator of cell cycle)
- HDAC7 (histone deacetylase 7)
- MEOX2 (mesenchyme homeobox 2)
- SPRED1 (sprouty related EVH1 domain containing 1)
- A0A8V0XX09
- GREM1 (gremlin 1, DAN family BMP antagonist)
- GATA2 (GATA binding protein 2)
- ETS1 (v-ets avian erythroblastosis virus E26 oncogene homolog 1)
- FGF2 (fibroblast growth factor 2)
- HIF1A (hypoxia inducible factor 1 alpha subunit)
- ITGB1BP1 (integrin subunit beta 1 binding protein 1)
- KDR (kinase insert domain receptor)
- DLL4 (delta like canonical Notch ligand 4)
